PSPH (Homo sapiens): relations recorded in curated interaction databases

PSPH interacts with ASF1B (IntAct/BioGRID) [PMID 17353931]; ATXN1 (IntAct/BioGRID) [PMID 23275563]; CAP2 (IntAct) [PMID 17353931]; CIRBP (IntAct) [PMID 17353931, 31515488]; ERH (IntAct) [PMID 17353931]; FLAD1 (BioGRID) [PMID 26344197]; GSS (BioGRID) [PMID 35831314]; IGF2BP1 (IntAct) [PMID 17353931]; ILF3 (BioGRID) [PMID 31772275]; MOB1A (IntAct) [PMID 17353931]; OGT (BioGRID) [PMID 26344197]; PHGDH (BioGRID) [PMID 26344197]; PRMT1 (IntAct) [PMID 17353931]; PRPSAP1 (IntAct/BioGRID) [PMID 17353931]; PTP4A3 (IntAct) [PMID 17353931]; RPS28 (IntAct) [PMID 17353931]; RPS9 (IntAct) [PMID 17353931]; SERPINA5 (IntAct) [PMID 24388360]; SHC1 (IntAct/BioGRID) [PMID 26344197, 31515488]; STYXL1 (IntAct/BioGRID) [PMID 17353931]; TIMM8B (BioGRID) [PMID 26344197]; TLE4 (BioGRID) [PMID 33361760]; TNFRSF14 (IntAct) [PMID 17353931]; TRIM25 (BioGRID) [PMID 29117863]; TRIM67 (BioGRID) [PMID 36215168].
PSPH interacts with TXN (IntAct) [PMID 17353931]; ZRANB1 (BioGRID) [PMID 35944360].